Synaptic term: anchored component of postsynaptic membrane
Species: Homo sapiens
Database: SynGO
GO term: GO:0099025

Annotated genes (4):
- MARCKS (myristoylated alanine rich protein kinase C substrate): PMID 2332803 (intacttissue, em, antagonist)
- CACNA2D1 (calcium voltage-gated channel auxiliary subunit alpha2delta 1): PMID 19339603 (intacttissue, em, antibody)
- CNTN1 (contactin 1): PMID 1729438 (intacttissue, em, antibody)
- CNTN2 (contactin 2): PMID 26217189 (cultneuron, confocal, wffluo, overexpression, antibody)
